Cell type: Bipolar cell, Retina
Species: Homo sapiens
Database: CellMarker 2.0
Papers: Macromolecular markers in normal human retina and applications to human retinal disease. Experimental eye research 2016 (PMID 26769220) | A single-cell transcriptome atlas of the adult human retina. The EMBO journal 2019 (PMID 31436334) | Single-cell transcriptomic atlas of the human retina identifies cell types associated with age-related macular degeneration. Nature communications 2019 (PMID 31653841) | Single-Cell Transcriptomic Comparison of Human Fetal Retina, hPSC-Derived Retinal Organoids, and Long-Term Retinal Cultures. Cell reports 2020 (PMID 32023475)
Tissue: Retina
Condition: normal

Marker genes (11):
- VSX2 (visual system homeobox 2): experiment (PMID 31436334)
- OTX2 (orthodenticle homeobox 2): experiment (PMID 31436334, 32023475)
- TRPM1 (transient receptor potential cation channel subfamily M member 1): experiment (PMID 31653841)
- CAMK2B (calcium/calmodulin dependent protein kinase II beta): experiment (PMID 31653841)
- RCVRN (recoverin): experiment (PMID 32023475)
- VSX1 (visual system homeobox 1): experiment (PMID 32023475)
- ISLET-1: experiment (PMID 26769220)
- Go-alpha: experiment (PMID 26769220)
- Aquaporin-0: experiment (PMID 26769220)
- TMEM215 (transmembrane protein 215): experiment (PMID 31653841)
- GRM6 (glutamate metabotropic receptor 6): experiment (PMID 31653841, 32023475)
